Organism: Homo sapiens
Source: ChEA3 tissue library, pancreas
Content: genes co-expressed with the factor in samples of this tissue

Co-expressed genes (300):
LLNLR-304A6.2, CRYAA, RP11-145E5.5, RP1-85D24.1, RPSAP65, RP1-302G2.5, IFNL2, DPY19L2P5, GNG13, NACC2, DLX2, EPB41L2, PRR35, ESX1, GBX2, LA16C-349E11.1, RP11-381E24.4, SEC13P1, AC091180.1, IFNL3, RET, CRIM1, RP11-50B3.1, HAPLN3, LRFN1,
TBX1, RASSF8, CU104787.1, SPMIP11, OR1F1, RP11-496I2.8, FSCN1, IFNL1, PITX3, ZIC2, CSH2, CYP4F22, TEX15, SUPT5H, KIF25, ARHGAP29, H3P4, VAX1, AFAP1, FOXO1B, RP11-94P11.3, AC092384.1, SLC10A4, KRTAP10-2, LA16C-4G1.4,
LRRC37A12P, RP13-685P2.7, RP11-250H24.2, VIT, RP11-66N11.6, GRK1, CDC7, RP11-82K18.2, DDX43, SPEM2, RP11-126O22.3, RP11-55J15.2, BNIP3P39, KHSRPP1, RP11-126O22.1, ZIC5, PRKDC, BNIP3P11, NSUN2, HORMAD1, ETV5, KCNQ5, EOMES, ZBTB5, AC134915.1,
TPRX1P1, BOD1P1, TMSB4XP3, RP11-360O19.1, KPNB1, PRRT4, RP11-126O22.10, CA8, OSR2, AKT2, RP11-565H13.3, ASCL3, SKIDA1, TMEM26, RP1-225L15.1, HMX3, RBM24, FBXO17, COL11A1, TBC1D3P1, RP11-746P2.5, HMX2, PLEKHG2, HOXC10, SLC25A1P3,
TUBB8P2, TRIO, SLFNL1, PERP, TBC1D8, UTP20, HOXC12, SNRPFP2, NKX2-8, ACTR2, FBXW11P1, NEU4, HTR1B, CENPI, QTRT2, PDGFB, OR56B3P, AVPR2, RP11-496I2.7, SNX18P7, C12orf56, SPRED2, AF146191.8, AC010970.2, B4GALNT1,
ZNF29P, RP11-1094M14.1, RSL1D1, MED28P2, FAM43B, RP11-561N12.5, NETO2, RP1-118J21.24, TSSK5P, ZNHIT6, AL450992.6, SLC29A1, NXN, AC123900.2, MED29, THUMPD3P1, CABYR, OR1F2P, RP11-290L1.6, TPX2, MLNR, POLR1E, CBL, FKBP1A, GRHPR,
AC013461.1, SNX18P2, RP11-562I5.2, PTPN14, RP13-254B10.1, ECT2, SAMD4B, ZNF860, CTB-14A14.1, RP3-468K18.6, PRAME, RP11-71B7.1, EIF4G1, COL5A2, TIMM50, U2AF2, CTD-2006C1.10, SLC35F2, RP11-126O22.7, CCDC63, MELK, HOXC6, RP11-815J4.6, RP11-494O16.3, RP11-126O22.2,
CCT6A, CEND1, CHORDC1, RP11-57B24.1, RP11-168J18.6, LRPPRC, CHD5, SBK3, CCDC89, ANLN, RRS1, MAMSTR, C1QTNF8, RP11-686D22.3, CTD-2008P7.6, RP11-191L9.5, CCP110, KCTD1, GNAI2P2, RRN3, AC003005.4, RP11-126O22.8, KRTAP12-1, WDR75, TYMS,
SPDL1, RP11-1149M3.2, FBXO10, TAF2, DLX1, RP3-522D1.2, SPAG5, OSGIN2, RNF216, RP11-375N9.2, ALX1, MTND3P22, EFCAB9, NUCLEOLIN, RP11-146E13.5, SP9, FOXD3, IFNL4P1, HOXB7, RP11-673D15.9, RP11-149F8.4, BIRC2, RP11-121C6.4, LRRC8C, GPIHBP1,
DADB-127H9.10, CACHD1, TUBB8P1, RP11-541E12.1, HIGD1AP18, FAM81A, PABIR2, TCAM1P, HERC4, RP1-300I2.2, HOXC11, ARL13A, ALKBH8, RFLNB, PLK1, ALYREF, E2F2, TRIP13, LRRIQ4, RP11-126O22.11, RP5-966M1.5, ULK4P1, COIL, SMIM45, TNNT1,
MED28P7, RP11-243J16.8, DLX3, CD109, RP11-38J22.2, HNRNPA2B1, GOLGA8H, RP11-712L6.8, ATL2, NUP155, RP11-255A11.4, SLFN12, PABPN1L, RP11-474C8.5, ANKRD63, PAF1, AL590762.7, TMEM278, OR2AG2, SFXN1, MAP3K14, POFUT1, ARL6IP1, SATB2, POM121L2,
OR2P1P, ATAD2, NFIX, SPATA31F1, CTPS1, EIF4EBP1P1, CROCCP1, FAT1, POLR1A, DDX21, ARL13B, EXOSC10, POLR2A, ALKAL1, BORCS8P1, CTB-14A14.2, CTSV, DLGAP1, WASF1, AMMECR1L, UTP14A, CTD-2561J22.3, FAF2, SPEM1, NBPF8

Transcription factor: GSC2 (goosecoid homeobox 2)
